Organism: Homo sapiens
Source: Enrichr
Each entry lists genes mapped to variants associated with a trait.

IREB2, PSMA4, CHRNA5, CHRNA3, HYKK (PULMONARY ARTERY ENLARGEMENT AND CHRONIC OBSTRUCTIVE PULMONARY DISEASE)
C2CD2, ARNT2, TEAD1, ANKFN1, RAD51B, ZNF565 (GUT MICROBIOTA RELATIVE ABUNDANCE (UNCLASSIFIED GENUS BELONGING TO FAMILY ERYSIPELOTRICHACEAE))
F3, F5, GCNT1, FGB, CATSPERG (D-DIMER LEVELS IN HIV INFECTION)
KRT82, HMGCS2, ARG1, FAT3, FARS2 (CHANGE IN GLUCOSE IN RESPONSE TO THIAZIDE DIURETIC TREATMENT IN HYPERTENSION)
GFPT2, NCOA2, SLC25A21, SEH1L, DIPK1A, SLC45A1, SNAI3 (SUBCLINICAL TRAIT INTERSTITIAL LUNG DISEASE (BASILAR PEEL-CORE RATIO OF HIGH ATTENTUATION))
RASGRF2, PTCD3, FGF14, MARK2, ST6GAL1 (RESPONSE TO METHYLPHENIDATE TREATMENT IN ATTENTION-DEFICIT/HYPERACTIVITY DISORDER (BP))
LYZL1, FOCAD, SHKBP1, ANK3, MAPK10 (CLEFT LIP W WO PALATE X MAT PERICONCEPTIONAL SMOKING INTERACTION (PARENT OF ORIGIN EFFECT))
KIF16B, PTPRN2, TBX4, ARHGEF28, IGFBP2, DNAH5 (GUT MICROBIOTA RELATIVE ABUNDANCE (UNCLASSIFIED GENUS BELONGING TO FAMILY RUMINOCOCCACEAE))
TLR10, FAM114A1, HSPA6, FCGR2A, TLR1, KLF3, TLR6 (HELICOBACTER PYLORI SEROLOGIC STATUS)
SCGN, GBA3, ANKS1B, ELSPBP1, PDE7B, LRP1B (PEAK CORTISOL RESPONSE TO LOW DOSE SHORT SYNACTHEN TEST IN CORTICOSTEROID TREATED ASTHMA)
IL9, FRY, SLC25A48, ZFYVE1, CXCL12 (RESISTANCE TO MYCOBACTERIUM TB IN HIV+ INDIVIDUALS MEASURED BY A NEG TB SKIN TEST (CONT))
PTPRT, LAMA2, EDNRA, GRAMD1B, NAT1, IL17B (SERUM BILIRUBIN LEVELS X MEDITERRANEAN DIET ADHERENCE INTERACTION IN METABOLIC SYNDROME)
RBFOX1, FGGY, MTARC2, ZNF831, ZNF202, TRIM44 (RESPONSE TO ANTIPSYCHOTIC THERAPY (EXTRAPYRAMIDAL SIDE EFFECTS))
SMARCA2, CDH7, CDH13, CTH, BCL9, LCORL, DENND1A (ALOPECIA RESPONSE TO CHEMOTHERAPY IN BREAST CANCER (CYCLOPHOSPHAMIDE+DOXORUBICIN+/-5FU))
CCDC141, CDKN2B, CACNA1C, KISS1, TRMT11, FBXO32 (PSYCHOSIS PRONENESS (HYPOMANIC PERSONALITY SCALE AND REVISED PHYSICAL ANHEDONIA SCALE))
NFE2L3, ADCK1, TAFA2, HPSE2, HIF3A, CALD1, STXBP5L, MAP2K6 (RESPONSE TO ANTI-RETROVIRAL THERAPY (DDI/D4T) IN HIV-1 (GRADE 1 PERIPHERAL NEUROPATHY))
PVRIG, STAG3, ZKSCAN1, MYH16, ARPC1A, CYP3A5, CYP3A43, CYP3A4 (TICAGRELOR LEVELS IN INDIVIDUALS WITH ACUTE CORONARY SYNDROMES TREATED WITH TICAGRELOR)
ZDHHC6, COPRS, RHOT1, ACSL5, UTP6 (HIGH CHROMOSOMAL ABERRATION FREQUENCY (CHROMOSOME TYPE) IN GENOTOXIC COMPOUND EXPOSURE)
TTC28, ESRRG, SGCZ, COBL, COTL1, MEAK7 (CLEFT LIP WITH OR WO CLEFT PALATE (MATERNAL PERICONCEPTIONAL VITAMIN USE INTERACTION))
TUSC1, PKN2, CDCA2, BBS9, NAV2, PPARGC1A, MDFI, FARS2 (SUBJECTIVE RESPONSE TO PLACEBO TREATMENT IN CHILDHOOD ASTHMA (CHANGE IN COUGH/WHEEZE))
AP3B2, RNF213, ABCG2, LPA, LPAR3, NOX5 (LIPOPROTEIN-ASSOCIATED PHOSPHOLIPASE A2 ACTIVITY CHANGE IN RESPONSE TO STATIN THERAPY)
ESRRG, ARHGAP44, GPC5, PRDM1, MLXIP, TMEM131L, ADAMTS18 (ADVERSE RESPONSE TO CHEMOTHERAPY (NEUTROPENIA/LEUCOPENIA) (ALL ANTIMICROTUBULE DRUGS))
SLC4A8, FA2H, GBA3, IRS2, DUSP10, HTR1A (WHITE MATTER LESION PROGRESSION (ADJUSTED FOR WHITE MATTER LESION BURDEN AT BASELINE))
SLC52A3, DCAF4L1, BEND4, SCRT2, TMEM33, SLC30A9 (HELPING BEHAVIOUR (SELF REPORTED))
CDKN2B, SNAP25, KISS1, CCR4, FBXO32 (PSYCHOSIS PRONENESS (HYPOMANIC PERSONALITY SCALE AND REVISED SOCIAL ANHEDONIA SCALE))
ETS1, DEPTOR, KCNJ2, TSPAN5, WHRN (DEPRESSIVE EPISODES IN BIPOLAR DISORDER)
CYP2D6, CYP2C9, CBX4, CYP2C19, MYL10, EID3, TRIML1, PDZD2 (RESPONSE TO SEROTONIN REUPTAKE INHIBITORS IN MDD (PLASMA DRUG AND METABOLITE LEVELS))
SMOC2, MAPKAP1, DPYS, ATXN1, RBMS1, SCARB1, TCF7L2, PADI2 (GUT MICROBIOTA RELATIVE ABUNDANCE (RUMINOCOCCUS BELONGING TO FAMILY LACHNOSPIRACEAE))
NAALADL2, TMTC1, ZNF547, SLC41A2, CMTM6, ABTB3, NOPCHAP1 (B BLOCKER SURVIVAL IN HEART FAILURE W REDUCED EJECTION FRAC (TIME TO MORTALITY X BB))
SIX1, SIX6, CHRNA5, MNAT1, CHRNA3, CEP70, SIX4 (EXHALED CARBON MONOXIDE LEVELS IN SMOKERS WITH CHRONIC OBSTRUCTIVE PULMONARY DISEASE)
LZTS1, NOTCH4, SIRPB2, C2, ATP6V1B2, GALNT2, CFH (CIRCULATING MYELOPEROXIDASE LEVELS (SERUM))
TOGARAM2, SHLD1, RASGRF2, ROBO2, FITM2 (RESPONSE TO KETAMINE IN BIPOLAR DISORDER OR MAJOR DEPRESSION (DISSOCIATION EFFECTS))
CER1, CYP26B1, ZFHX3, CDC42BPA, FREM1, ZDHHC21 (CARDIOVASCULAR DEATH OR MYOCARDIAL INFARCTION IN RESPONSE TO CLOPIDOGREL TREATMENT)
ST6GALNAC3, TMC5, FANCF, CYP4Z1, NKAIN2, MPHOSPH6, GABRG2 (PARKINSONS MOTOR SUBTYPE (TREMOR DOMINANT VS POSTURAL INSTABILITY/GAIT DIFFICULTY))
ZNF385D, WWOX, RNF175, HLA-DPB1, GCNT1, CUL3, PTK2 (ACUTE GRAFT VERSUS HOST DISEASE IN BONE MARROW TRANSPLANTATION (RECIPIENT EFFECT))
PRSS37, ROBO2, TAS2R38, SH3RF3, WEE2, DYNC1LI1, RNF150, TSPAN14 (BITTER TASTE PERCEPTION (6-N-PROPYLTHIOURACIL) IN OBESITY WITH METABOLIC SYNDROME)
KCNA10, TAS2R38, IKZF1, DENND11, WEE2 (BITTER TASTE PERCEPTION (PHENYLTHIOCARBAMIDE) IN OBESITY WITH METABOLIC SYNDROME)
RBFOX1, SPRR2G, SAMD13, SAMD12, THSD4, HIVEP2 (ADVERSE RESPONSE TO INHALED CORTICOSTEROID TREATMENT X AGE INTERACTION IN ASTHMA)
SLFNL1, HMGB1, KATNAL1, CTPS1, SCMH1 (RAPID RESPONSE TO PERIOPERATIVE PHENYLEPHRINE (CHANGE IN MEAN ARTERIAL PRESSURE))
GALNT18, TAF8, CCAR2, TMEM200A, MAN2A1 (EXPLORATORY EYE MOVEMENT DYSFUNCTION IN SCHIZOPHRENIA (RESPONSIVE SEARCH SCORE))

Collection: GWAS Catalog 2025
